Relations of Homo sapiens PPP6R3 in MSigDB transcription factor motif sets, through Pathway Commons

PPP6R3 has its expression controlled by FOXO4; HAND1; NF1.